HSPB3 (Homo sapiens): relations recorded in curated interaction databases

HSPB3 interacts with ANP32A (IntAct/BioGRID/HPRD) [PMID 16169070]; BBOX1 (IntAct/BioGRID/HPRD) [PMID 16169070]; CSF2 (BIND) [PMID 16273101]; H3-4 (IntAct/BioGRID) [PMID 30021884]; HSPB2 (BioGRID/HPRD) [PMID 10625651]; HSPB8 (IntAct/BioGRID) [PMID 16225851]; LRIF1 (BioGRID/HPRD) [PMID 16169070]; LSM14B (IntAct/HPRD) [PMID 16169070]; MED31 (IntAct/BioGRID/HPRD) [PMID 16169070]; MED8 (IntAct/BioGRID/HPRD) [PMID 16169070]; MRPL38 (IntAct/BioGRID/HPRD) [PMID 16169070]; NEFL (IntAct) [PMID 16169070]; NSMF (BioGRID/HPRD) [PMID 16169070]; OLFML3 (IntAct/BioGRID/HPRD) [PMID 16169070]; PRP4K (IntAct/BioGRID/HPRD) [PMID 16169070]; RAMP3 (IntAct/BioGRID/HPRD) [PMID 16169070]; RBM48 (IntAct/BioGRID/HPRD) [PMID 16169070]; RIF1 (IntAct) [PMID 16169070]; RTL8A (BioGRID/HPRD) [PMID 16169070]; SETDB1 (IntAct/BioGRID/HPRD) [PMID 16169070]; TCAP (IntAct/BioGRID) [PMID 23414517]; UNC119 (IntAct/BioGRID/HPRD) [PMID 16169070]; ZZEF1 (IntAct/BioGRID/HPRD) [PMID 16169070].